Organism: Homo sapiens
Source: Enrichr library Rare Diseases GeneRIF ARCHS4 Predictions
Set type: genes associated with a disease
Resource: https://www.ncbi.nlm.nih.gov/gene/about-generif

Genes (200):
ABCA7, ACIN1, ACTR2, ADAM8, ADAR, ADCY7, ADGRE2, ADGRE5, AKNA, ALOX5, AOAH, AP5B1, APOBR, ARAP1, ARHGAP27, ARHGAP30, ARHGAP4, ARHGAP45, ARHGEF1, ARHGEF11, ARHGEF2, ARRB2, BACH1, BCL3, C5AR1,
CCR1, CD4, CDC42SE1, CFP, CHST11, CHST15, CMTR1, CSF2RB, CSK, CTDSP1, CTSS, CYBB, CYTH1, CYTH4, DCAF15, DDX17, DENND3, DENND4B, DENND5A, DNM2, DOCK2, DOCK8, DOK3, EFHD2, EHBP1L1,
ELF4, ELL, EMILIN2, EVI2B, FBRS, FCGR2C, FERMT3, FGR, FMNL1, FOSL2, GAK, GMIP, GNAI2, GPSM3, GRK2, GRK6, HCK, HCLS1, HK3, HLA-B, HLA-E, IGF2R, IL10RA, IL17RA, IRAK3,
ISY1-RAB43, ITGAM, ITGAX, KDM2A, KDM5C, KDM6B, KHNYN, KLF13, LAPTM5, LCP1, LCP2, LGALS9, LILRB2, LILRB3, LITAF, LRCH4, LRRC25, LYN, MAN2B1, MAP3K3, MAPKAPK2, MCL1, MGAT1, MPEG1, MSN,
MX2, MYO1F, MYO1G, MYO9B, N4BP1, NADK, NBEAL2, NCF1, NCF1B, NCF2, NCF4, NCKAP1L, NFAM1, NFKB2, NLRC5, NOD2, NRROS, OGFR, OGFRL1, OSCAR, PACSIN2, PARVG, PBX2, PICALM, PIK3AP1,
PIK3CD, PIK3R5, PILRA, PLCB2, PLEKHO2, PPM1M, PPP1R18, PPP1R9B, PPP6R1, PREX1, PRKCD, PRMT2IP, PTAFR, PTK2B, PTPN6, PTPRJ, RAB35, RAPGEF1, RASSF5, RELT, RIN3, RNF169, RNF19B, RP11-488L18.4, RPS6KA1,
SBNO2, SH3BP1, SIGLEC9, SIPA1, SLC12A6, SLC15A3, SLC6A6, SMAP2, SMCR8, SP1, SPI1, SRRM2, SSH2, STAT5B, STAT6, STK40, STX11, STXBP2, SUN2, SUPT6H, SYK, TBC1D2B, TCIRG1, TEP1, TGFB1,
THEMIS2, TLN1, TLR2, TLR4, TLR8, TMEM127, TNFAIP2, TNFRSF1B, TNIP1, TRAPPC10, TRIM25, TRIP12, TYK2, UNC13D, UNC93B1, UPF1, VASP, VSIR, WAS, WDR81, WIPF1, XPO6, ZDHHC18, ZNF592, ZNF710

Set: Acute myelomonocytic leukemia
